Organism: Homo sapiens
Source: DisGeNET, all sources
Class: Neoplastic Process

Score 0.3 or more (1):
- NDRG1 (N-myc downstream regulated 1)

Score below 0.1, mostly text-mined (35):
- FH (fumarate hydratase)
- MED12 (mediator complex subunit 12)
- IGF2 (insulin like growth factor 2)
- BCL2 (BCL2 apoptosis regulator)
- CD6 (CD6 molecule)
- KIT (KIT proto-oncogene, receptor tyrosine kinase)
- HMGA2 (high mobility group AT-hook 2)
- SMUG1 (single-strand-selective monofunctional uracil-DNA glycosylase 1)
- ALK (ALK receptor tyrosine kinase)
- CALD1 (caldesmon 1)
- CD44 (CD44 molecule (IN blood group))
- GATA2 (GATA binding protein 2)
- WT1 (WT1 transcription factor)
- ACTB (actin beta)
- APEX1 (apurinic/apyrimidinic endodeoxyribonuclease 1)
- CDKN2A (cyclin dependent kinase inhibitor 2A)
- DES (desmin)
- EGFR (epidermal growth factor receptor)
- ESR1 (estrogen receptor 1)
- IGF1 (insulin like growth factor 1)
- LGALS3 (galectin 3)
- LIG4 (DNA ligase 4)
- MEN1 (menin 1)
- MKI67 (marker of proliferation Ki-67)
- PCNA (proliferating cell nuclear antigen)
- PGR (progesterone receptor)
- RBP1 (retinol binding protein 1)
- SLC2A1 (solute carrier family 2 member 1)
- SMTN (smoothelin)
- TP53 (tumor protein p53)
- IFITM1 (interferon induced transmembrane protein 1)
- TUBB3 (tubulin beta 3 class III)
- CD274 (CD274 molecule)
- MIB1 (MIB E3 ubiquitin protein ligase 1)
- CARMIL2 (capping protein regulator and myosin 1 linker 2)

Disease: Smooth Muscle Tumor
UMLS: C0206658
